# frontal process mesenchyme

Organism: Mus musculus
Source: Alliance of Genome Resources curated wild-type expression
Aspect: anatomical structure

Genes expressed here (8):
- Bmp4 (bone morphogenetic protein 4): (TS19, RNA in situ) PMID:1893873
- Crabp1 (cellular retinoic acid binding protein I): (TS16, immunohistochemistry) PMID:1966832
- Cxcr4 (C-X-C motif chemokine receptor 4): (TS20, RNA in situ) PMID:10479460
- Fgfr1 (fibroblast growth factor receptor 1): (TS20, RNA in situ) PMID:1321062
- Mkx (mohawk homeobox): (TS19, RNA in situ) PMID:16426902
- Msx1 (msh homeobox 1): (TS18, RNA in situ) PMID:9106164
- Rarg (retinoic acid receptor, gamma): (TS20, RNA in situ) PMID:2161730; (TS17, RNA in situ) PMID:2161730
- Tfap2a (transcription factor AP-2, alpha): (TS20, RNA in situ) PMID:1989904

Identifier: EMAPA:16804
Parent terms: part of frontal process; part of nasal process mesenchyme
